# QRFPR

Organism: Homo sapiens
Source: miEAA, miRTarBase mature

microRNAs (91):
- hsa-miR-186-3p
- hsa-miR-30c-5p
- hsa-miR-3176
- hsa-miR-4519
- hsa-miR-302a-3p
- hsa-miR-30d-5p
- hsa-miR-5089-5p
- hsa-miR-550a-3-5p
- hsa-miR-3646
- hsa-miR-6513-3p
- hsa-miR-6506-5p
- hsa-miR-6716-5p
- hsa-miR-4716-5p
- hsa-miR-410-5p
- hsa-miR-6504-3p
- hsa-miR-302e
- hsa-miR-106a-5p
- hsa-miR-519d-3p
- hsa-miR-4445-5p
- hsa-miR-3142
- hsa-miR-520c-3p
- hsa-miR-7856-5p
- hsa-miR-93-5p
- hsa-miR-1245b-5p
- hsa-miR-5589-5p
- hsa-miR-150-5p
- hsa-miR-494-5p
- hsa-miR-20b-5p
- hsa-miR-8060
- hsa-miR-2052
- hsa-miR-5581-3p
- hsa-miR-506-3p
- hsa-miR-3116
- hsa-miR-8070
- hsa-miR-661
- hsa-miR-520d-3p
- hsa-miR-6766-3p
- hsa-miR-194-3p
- hsa-miR-4477b
- hsa-miR-1252-5p
- hsa-miR-5581-5p
- hsa-miR-7151-3p
- hsa-miR-6770-5p
- hsa-miR-508-3p
- hsa-miR-373-3p
- hsa-miR-6821-3p
- hsa-miR-30b-5p
- hsa-miR-4695-3p
- hsa-miR-20a-5p
- hsa-miR-526b-3p
- hsa-miR-372-3p
- hsa-miR-124-3p
- hsa-miR-17-5p
- hsa-miR-520b-3p
- hsa-miR-219a-5p
- hsa-miR-580-5p
- hsa-miR-378a-5p
- hsa-miR-106b-5p
- hsa-miR-8069
- hsa-miR-550a-5p
- hsa-miR-1252-3p
- hsa-miR-520h
- hsa-miR-30a-5p
- hsa-miR-4438
- hsa-miR-3922-3p
- hsa-miR-323b-5p
- hsa-miR-499b-3p
- hsa-miR-520g-3p
- hsa-miR-8086
- hsa-miR-342-3p
- hsa-miR-30e-5p
- hsa-miR-499a-3p
- hsa-miR-302c-3p
- hsa-miR-1976
- hsa-miR-520e-3p
- hsa-miR-1253
- hsa-miR-4731-5p
- hsa-miR-6807-5p
- hsa-miR-8078
- hsa-miR-1193
- hsa-miR-4297
- hsa-miR-2392
- hsa-miR-302b-3p
- hsa-miR-4782-3p
- hsa-miR-645
- hsa-miR-6790-3p
- hsa-miR-512-3p
- hsa-miR-520a-3p
- hsa-miR-302d-3p
- hsa-miR-619-5p
- hsa-miR-1271-3p
